adult external head
Drosophila melanogaster, FlyBase phenotype annotations (phenotypic class, or the anatomical structure affected)

The external integumentary structures that make up the surface of the adult head.

Identifier: FBbt:00004481
Parent terms: is a tagmatic subdivision of integument; part of adult head; part of adult integumentary system
Child terms with annotated genes: adult head capsule (136); antenna (179); mouthpart (105)
Further genes annotated only to more specific terms: 334

Genes whose perturbation gives this phenotype (3):
- ptc (patched): ptc<hdl> PMID:19635474
- dco (discs overgrown): dco<P103> PMID:10556065; dco<i3-193> PMID:10556065; dco<le88> PMID:10556065; 4 more
- hpo (hippo): hpo<42-47> (somatic clone) PMID:12941273; hpo<42-20> (somatic clone) PMID:12941273
